Organism: Saccharomyces cerevisiae S288C
Source: Alliance of Genome Resources disease annotations
Evidence codes: IEA electronic annotation

Associated genes (2):
- CTT1 (catalase T): marker via orthology, IEA based on CAT (Hsa)
- CTA1 (catalase A): marker via orthology, IEA based on CAT (Hsa)

Disease: neovascular inflammatory vitreoretinopathy
A retinal and vitreous disease characterized by ocular inflammation, vascular dropout, large spots of hyperpigmentation, neovascularization of the peripheral and posterior retina, vitreous hemorrhage, and retinal detachment that has material basis in heterozygous mutation in the CAPN5 gene on chromosome 11q13.5.
Identifier: DOID:9719
Synonyms: ADNIV; CAPN5-RELATED CONDITION; neovascular inflammatory vitreoretinopathies; neovascular inflammatory vitreoretinopathy, autosomal dominant; proliferative vitreoretinopathies; proliferative vitreoretinopathy
Parent terms: is a retinal disease; is a vitreous disease
